Gene set: positive regulation of sensory neuron axon guidance (GO:1905491)
Species: Caenorhabditis elegans
Database: WormEnrichr library Coexpression Predicted GO Biological Process 2018
Set type: genes predicted for the term from their co-expression with genes already linked to it

Genes (162):
egl-19, asd-2, lin-59, kin-29, Y67D8C.9, lad-2, unc-9, egl-2, pha-4, sad-1, F10E7.9, ast-1, slo-1, cka-2, soc-2, aat-5, stn-1, ceh-6, twf-2, snf-11, zag-1, syd-1, tbc-16, nlg-1, ceh-22,
gid-2, F43B10.1, sma-9, syd-2, cpna-5, exc-7, cgef-1, mks-3, tlp-1, sup-12, ddr-1, plc-1, unc-103, dgk-1, jac-1, klc-2, F21D12.3, hif-1, svh-5, ptl-1, zfh-2, kin-2, mrp-1, dyc-1, jph-1,
shn-1, unc-5, plx-2, marc-5, rrc-1, ptp-3, pry-1, madd-2, unc-86, efn-2, madd-4, C17H11.6, toca-1, B0198.3, sem-4, hlh-30, cdk-14, unc-115, egl-44, jnk-1, gbb-1, unc-10, unc-41, trp-2, lrch-1,
unc-64, unc-36, hda-4, tmc-1, unc-80, ikb-1, apa-2, unc-7, ftt-2, clip-1, dyf-1, exc-5, hst-3.2, deb-1, zfp-1, sfrp-1, atgp-1, pbo-6, syg-1, ZC190.4, ceh-14, vab-3, mig-10, tbx-2, lin-14,
cfi-1, unc-14, camt-1, lin-2, F47G4.4, abts-3, lgc-39, egl-8, sup-37, rei-2, acy-3, sdn-1, dlk-1, unc-3, C56G2.4, unc-6, egl-15, unc-104, bug-1, syg-2, egl-30, aex-3, unc-49, ttx-1, frm-3,
ldb-1, zoo-1, che-12, unc-83, fmi-1, dpy-23, cmk-1, olrn-1, pat-4, egl-10, hlb-1, mab-9, unc-53, unc-13, unc-43, unc-44, nhr-3, che-2, unc-79, daf-19, acy-1, tpa-1, spc-1, unc-2, ace-2,
dep-1, tax-6, mapk-15, dma-1, unc-18, aat-3, gpa-7, jmjd-3.1, unc-70, unc-73, haly-1, lin-17
